Organism: Homo sapiens
Source: MSigDB 2026.2.Hs, GO biological process

Members (23):
- AP3S2 (adaptor related protein complex 3 subunit sigma 2)
- AP2M1 (adaptor related protein complex 2 subunit mu 1)
- AP3D1 (adaptor related protein complex 3 subunit delta 1)
- AP3M1 (adaptor related protein complex 3 subunit mu 1)
- CLN3 (CLN3 lysosomal/endosomal transmembrane protein, battenin)
- M6PR (mannose-6-phosphate receptor, cation dependent)
- AP3S1 (adaptor related protein complex 3 subunit sigma 1)
- SORT1 (sortilin 1)
- AP1G1 (adaptor related protein complex 1 subunit gamma 1)
- CCDC91 (coiled-coil domain containing 91)
- VTI1B (vesicle transport through interaction with t-SNAREs 1B)
- AP4M1 (adaptor related protein complex 4 subunit mu 1)
- AP1M1 (adaptor related protein complex 1 subunit mu 1)
- RBSN (rabenosyn, RAB effector)
- EHD3 (EH domain containing 3)
- AP1M2 (adaptor related protein complex 1 subunit mu 2)
- LAPTM5 (lysosomal protein transmembrane 5)
- GAK (cyclin G associated kinase)
- IGF2R (insulin like growth factor 2 receptor)
- LAMP1 (lysosome associated membrane protein 1)
- ANKFY1 (ankyrin repeat and FYVE domain containing 1)
- VTI1A (vesicle transport through interaction with t-SNAREs 1A)
- AP3M2 (adaptor related protein complex 3 subunit mu 2)

Gene list: GOBP_GOLGI_TO_VACUOLE_TRANSPORT
Golgi to vacuole transport
Exact source: GO:0006896
